# regulation of glial cell differentiation

Organism: Danio rerio
Source: Gene Ontology annotations
Aspect: biological process
Evidence codes: IGI genetic interaction; IMP mutant phenotype

Any process that modulates the frequency, rate or extent of glia cell differentiation.

Genes annotated directly (3):
- eed (embryonic ectoderm development): acts upstream of or within, IMP PMID:34831364
- nf1b (neurofibromin 1b): acts upstream of or within, IGI with ZFIN:ZDB-GENO-130528-1 PMID:22773753
- mib1 (MIB E3 ubiquitin protein ligase 1): acts upstream of or within, IMP PMID:15680358

Further genes annotated to more specific terms (7):
- chd7 (chromodomain helicase DNA binding protein 7)
- dhrs12la (dehydrogenase/reductase 12-like a)
- qki2 (QKI, KH domain containing, RNA binding 2)
- qkia (QKI, KH domain containing, RNA binding a)
- swap70b (switching B cell complex subunit SWAP70b)
- tenm4 (teneurin transmembrane protein 4)
- znf16l (zinc finger protein 16 like)

Identifier: GO:0045685
Synonyms: regulation of glia cell differentiation; regulation of neuroglia differentiation
Parent terms: is a regulation of cell differentiation
Regulates: regulates glial cell differentiation
Child terms with annotated genes: positive regulation of glial cell differentiation (5); regulation of astrocyte differentiation (2); regulation of oligodendrocyte differentiation (5)
